double-strand break repair via homologous recombination
Schizosaccharomyces pombe, Gene Ontology annotations

The error-free repair of a double-strand break in DNA in which the broken DNA molecule is repaired using homologous sequences. A strand in the broken DNA searches for a homologous region in an intact chromosome to serve as the template for DNA synthesis. The restoration of two intact DNA molecules results in the exchange, reciprocal or nonreciprocal, of genetic material between the intact DNA molecule and the broken DNA molecule.

Identifier: GO:0000724
Synonyms: HDR; homologous recombinational repair; homology-directed repair; HRR; Rad51-dependent recombinational repair; Rhp51-dependent recombinational repair
Parent terms: is a recombinational repair; is a double-strand break repair
Child terms with annotated genes: double-strand break repair via break-induced replication (14); double-strand break repair via synthesis-dependent strand annealing (14); replication-born double-strand break repair via sister chromatid exchange (2)
Aspect: biological process
Evidence codes: EXP inferred from experiment; IBA biological aspect of ancestor; IC inferred by curator; IDA direct assay; IEA electronic annotation; IGI genetic interaction; IMP mutant phenotype; IPI physical interaction; ISO sequence orthology; NAS non-traceable author statement; TAS traceable author statement

Genes annotated directly (39):
- cdc24 (DNA replication protein Cdc24): involved in, EXP PMID:27729451
- ctp1 (CtIP family endonuclease): involved in, IMP PMID:17936710; IGI with rad51 PMID:18378696; IMP PMID:25533340
- ddb1 (protein Ddb1): involved in, EXP PMID:27098497
- dna2 (DNA replication endonuclease-helicase Dna2): involved in, TAS PMID:32784607
- exo1 (exonuclease I Exo1): involved in, TAS PMID:32784607
- fan1 (fanconi-associated nuclease 1): involved in, ISO
- fbh1 (DNA helicase I, ubiquitin ligase F-box adaptor Fbh1): involved in, IGI with rad51 PMID:16135799; IGI with rad51 PMID:16135800; IBA
- htb1 (histone H2B Htb1): involved in, EXP PMID:27098497
- mcm6 (MCM DNA helicase complex subunit Mcm6): involved in, IMP PMID:21971174; IPI with cdt1 PMID:21971174; IEA
- mre11 (Mre11 nuclease): involved in, IMP PMID:12628934; IBA
- mus7 (DNA repair protein Mus7/Mms22): involved in, IMP PMID:17307401; IBA
- mus81 (Holliday junction resolvase subunit Mus81): involved in, IMP PMID:17307401; IEA
- nse1 (Smc5-6 complex ubiquitin-protein ligase E3 subunit Nse1): involved in, IMP PMID:12966087; NAS PMID:16478984; IBA
- nse2 (Smc5-6 complex non-SMC SUMO ligase subunit Nse2): involved in, IMP PMID:12966087; NAS PMID:16478984; IEA; IBA
- nse3 (Smc5-6 complex non-SMC MAGE family subunit Nse3): involved in, IGI with rad51 PMID:15331764; NAS PMID:16478984
- nse4 (non-structural maintenance of chromosome element 4): involved in, IC; NAS PMID:16478984
- nse5 (Smc5-6 complex non-SMC subunit Nse5): involved in, IC
- nse6 (Smc5-6 complex non-SMC subunit Nse6): involved in, IC
- rad16 (DNA repair endonuclease XPF): involved in, IMP PMID:12628934; IBA
- rad50 (DNA repair protein Rad50): involved in, IC PMID:12944482
- rad51 (RecA family recombinase RAD51): involved in, IMP PMID:12628934; IEA
- rad52 (DNA recombination mediator Rad52 (previously Rad22)): involved in, IMP PMID:11104907; IMP PMID:12628934; IGI with rqh1 PMID:8709952; IEA; 1 more
- rad55 (DNA recombination mediator, RecA family ATPase Rad55/Rhp55): involved in, IMP PMID:12628934
- rad57 (DNA recombination mediator, RecA family ATPase Rad57/Rhp57): involved in, IGI with rad2 PMID:10747044
- rad60 (DNA repair protein, SUMO-related Rad60): involved in, IGI with rad2 PMID:11971984; IGI with rad51 PMID:16354704
- rdh54 (ATP-dependent DNA translocase Rdh54): involved in, IDA PMID:14551247; IBA
- rlp1 (RecA family ATPase Rlp1): involved in, IMP PMID:15336631
- rmi1 (RecQ mediated genome instability protein Rmi1): involved in, ISO
- rqh1 (RecQ type DNA helicase Rqh1): involved in, IGI with crb2 PMID:12023299; IGI with cdc13 PMID:12023299; IMP PMID:12023299; IBA; 1 more
- rrp1 (ATP-dependent DNA helicase): involved in, IGI with rad57 PMID:19185548; IBA
- rrp2 (DNA translocase/ SUMO-targeted ubiquitin ligase E3): involved in, IGI with rad57 PMID:19185548; IBA
- rti1 (DNA repair and recombination protein): involved in, IMP PMID:11104907; IEA; IBA
- sfr1 (DNA recombination mediator Sfr1): involved in, IGI with swi5 PMID:14663140; IDA PMID:16921379; IGI with rad50 PMID:18769921; IGI with rad55 PMID:18769921; 1 more
- slx1 (structure-specific endonuclease catalytic subunit Slx1): involved in, IGI with rad52 PMID:16467377
- smc5 (Smc5-6 complex SMC P-loop ATPase subunit Smc5): involved in, NAS PMID:16478984; IBA
- smc6 (Smc5-6 complex SMC P-loop ATPase subunit Smc6): involved in, NAS PMID:16478984; IGI with rad51 PMID:8524274; IBA
- SPOM_SPAC12G12.16C (XP-G family Fen1-like nuclease): involved in, ISO
- swi5 (protein Swi5): involved in, IGI with sfr1 PMID:14663140; IDA PMID:16921379; IEA
- wdr70 (WD repeat-containing protein): involved in, IMP PMID:27098497

Genes annotated directly: involved in, IBA (9):
- bun107 (WD repeat-containing protein)
- dss1 (proteasome regulatory particle lid subunit Dss1)
- hus1 (checkpoint clamp complex protein Hus1)
- nbs1 (Mre11 complex BRCT domain subunit Nbs1)
- pph3 (serine/threonine protein phosphatase)
- rev3 (DNA polymerase zeta catalytic subunit Rev3)
- ssb1 (DNA replication factor A subunit Ssb1)
- ssb2 (single-stranded DNA-binding protein Ssb2)
- ssb3 (DNA replication factor A subunit Ssb3)

Shown not to apply (3):
- tsn1 (translin): involved in, TAS PMID:18062930
- xlf1 (XRCC4-like factor xlf1): involved in, IMP PMID:17151234
- tfx1 (translin family protein): involved in, TAS PMID:18062930

Complexes and other annotated entities (2):
- SWI5-SFR1 recombination accessory factor complex: involved in, IDA PMID:16921379
- SMC5-SMC6 SUMO ligase complex: involved in, NAS PMID:16478984

Further genes annotated to more specific terms (21):
- psf2 (GINS complex subunit Psf2)
- mhf2 (FANCM-MHF complex subunit Mhf2)
- hsk1 (Dbf4(Dfp1)-dependent protein kinase Hsk1)
- mcm4 (MCM DNA helicase complex subunit Mcm4)
- mhf1 (protein mhf1)
- mis4 (adherin Mis4)
- fml2 (ATP-dependent 3'-5'-directionality DNA helicase fml2)
- rad54 (DNA repair protein)
- fml1 (ATP-dependent 3' to 5' DNA helicase)
- drc1 (DNA replication preinitiation complex assembly protein)
- sld3 (DNA replication pre-initiation complex subunit Sld3)
- mcm3 (MCM DNA helicase complex subunit Mcm3)
- mcm7 (DNA replication licensing factor Mcm7)
- cdc45 (DNA replication pre-initiation complex subunit Cdc45)
- irc20 (ATP-dependent DNA helicase)
- rad21 (mitotic cohesin complex non-SMC subunit Rad21)
- mcm2 (MCM DNA helicase complex subunit Mcm2)
- sld5 (GINS complex subunit Sld5)
- mcm5 (MCM DNA helicase complex subunit Mcm5)
- slx4 (structure-specific endonuclease subunit Slx4)
- dmc1 (RecA family recombinase DMC1)
